# GJC2

Organism: Homo sapiens
Source: Harmonizome dataset Pathway Commons Protein-Protein Interactions
Set type: interacting protein
Association: protein-protein associations from low-throughput or high-throughput protein-protein interaction data
Measurement: association by data aggregation

gap junction protein, gamma 2, 47kDa. This gene encodes a gap junction protein. Gap junction proteins are members of a large family of homologous connexins and comprise 4 transmembrane, 2 extracellular, and 3 cytoplasmic domains. This gene plays a key role in central myelination and is involved in peripheral myelination in humans. Defects in this gene are the cause of autosomal recessive Pelizaeus-Merzbacher-like disease-1. [provided by RefSeq, Jul 2008] (NCBI Entrez Gene Database, 57165)

Genes (124):
ADRA1B, AGA, AHSG, ALB, AMPD3, AP1M1, AP4E1, APOA1, APOA2, APOA4, APOC1, APOC2, APOC3, APOE, ATM, CABLES1, CACNA1I, CAMTA1, CDC45, CDCP1, CEP44, CFB, CFD, CFH, CHKB,
CLCA2, CNOT1, CRB1, CROT, CST3, DCD, DDB1, DERL1, DGKG, DICER1, DMD, EXOC6, F2, F7, FGA, FN1, GABBR1, GARIN5B, GCN1, GFAP, GRAP2, GSN, HP, HPX, IGDCC4,
IGHG1, IGHG2, IGKC, ITGA2, ITGB5, ITIH1, JARID2, KCNMA1, KIAA0232, KLK3, KRT1, KRT10, KRT13, KRT14, KRT16, KRT5, KRT6A, KRT6B, KRT9, LAT, LDB3, MIA2, MYL4, MYLK3, NCOA3,
NLRC4, NPHS1, OBSL1, OR2T6, OR3A2, OR8D2, PALB2, PCDH1, PCED1B, PDE4B, PDZRN4, PEG3, PF4V1, PHC3, PLA2G4F, PLAG1, PPBP, PRSS3, QTRT2, RANBP2, RANBP3, RESF1, RLF, RYR2, SACS,
SCAF1, SCN5A, SERPING1, SETX, SGO2, SH3BP5, SLA2, SLC1A5, SLC25A13, SLC9A8, SORBS3, SPAST, SPATA31A7, ST13, THRAP3, TIAM1, TLN2, TRAPPC11, TSC22D1, TTN, TTPAL, TTR, ZNF232, ZNF292

Link: http://www.ncbi.nlm.nih.gov/gene/57165
